Organism: Mus musculus
Source: Enrichr library MGI Mammalian Phenotype 2017
Set type: genes associated with a phenotype

Genes (73):
Yap1, Cnot9, Brca1, Hoxb1, Slc12a6, Rab18, Lepr, Hoxa2, Dlg2, Ednrb, Kcnj6, Psap, Scn1b, Aire, Gan, Cyp26a1, Per2, E2f5, THUMPD3-AS1, Hprt1, Pla2g6, Rbm12, Cln8, Lama5, Hspg2,
Erbb3, Dst, Nkx2-2, Daglb, Wnt3a, Slc5a3, Prnp, Stmn1, Mycbp2, Hgsnat, Dab1, Mcoln1, Cnr1, Cln3, Shh, Tmem67, Phox2b, Tlr4, Itgb1, Rapgef1, Lama2, Uhrf1, Tk2, Med1, Clcn3,
Cd86, Pcsk6, Sowahb, Gbx2, Ptpn6, Canx, Tnr, Scarb2, Dagla, Lgi4, Otx1, Crebbp, Gfra1, Cln6, Fig4, Sox2, Inpp5e, Dhh, Nup133, Lbr, Vwa1, Gars1, Cacna1a

Gene list: MP:0003632 abnormal nervous system morphology
